Transcription factor: GLI4 (GLI family zinc finger 4)
Species: Homo sapiens
Database: ChEA3, GTEx co-expression library
Content: the 300 genes whose expression follows the factor's most closely across GTEx samples

Co-expressed genes (300):
CIAO3, PAXX, WASH2P, ABHD17A, TAFAZZIN, TMEM175, CAPN10, ANKRD13D, TMEM222, VPS9D1, TSLIG3C, ZNF276, MTREX, ZNF414, ARFRP1, YME1L1, ADCK5, CEBPZ, ZNF775, USP9X, STX10, VPS28, C1orf35, CHMP1A, PRR14,
CENATAC, ALKBH6, C19orf25, NUBP2, EIF2S1, RPUSD1, COPS2, DGKQ, OXLD1, UBR1, C11orf58, SLC35H1, PAIP1, RAD9A, UBQLN1, RBM10, PRR5, USP34, LRRC45, RBM27, ZFAND2B, DEF8, IPO7, RFNG, METAP2,
KMT5C, PTPN18, MIGA2, MKLN1, SELENOO, YPEL3, GRK2, NOXA1, MZF1, TELO2, LEMD2, ARF5, TOR2A, WBP11, PITPNB, KTN1, OTUD5, MYL5, FYTTD1, CDC5L, LYPLA2, FASTK, REX1BD, LINC01089, FBXL15,
USF2, ARRDC1, BPNT2, KRR1, ZNF322, YDJC, PIDD1, USF1, PGLS, SRFBP1, PPP2R5E, AP4B1, BRF1, RAB4B, HDAC10, CFAP97, CCDC47, NPRL2, CSDE1, NPEPL1, ARL16, NUDT16L1, RCE1, CDC27, NELFB,
POLR2B, EIF4G2, FBXL6, SMARCA5, PEX16, FAM3A, UBE3A, BTBD2, DHX29, SIGIRR, STRAP, TASOR2, CCS, NDOR1, FBXO11, DDX41, ZBTB48, TRAPPC14, CC2D1A, FTO, PSME3IP1, ZFYVE19, CFAP410, HAT1, TSEN54,
SIRT6, ADAP1, PIK3R4, FAAP100, XRCC3, ZNF692, NME3, POLK, METTL26, DDX1, SDAD1, USP8, TEPSIN, SUGP1, NAGPA, LIME1, RAB24, TRMT2A, SIRT7, RHOT2, NPIPB5, TRMU, E4F1, AFF4, MED21,
TSTD2, SLC68A1, DDX50, OTUB1, ACBD6, B3GAT3, MBTPS2, LRFN1, TRAPPC2, ZFYVE27, SPOUT1, RBCK1, MTX3, MISP3, PPOX, NAA15, UNC119, LATS2, NEIL1, DBNL, MED13, NSUN5P1, PRKRIP1, WWC2, SRSF10,
YJU2B, RNF44, ERCC6L2, LTN1, ZNF814, CTBP1, NAA35, GPN3, ZNF862, DDX6, MUTYH, TAX1BP1, STAU1, APOOL, PURA, STAG1, TAB1, BORCS8, CDC73, ING4, ARHGAP27P1, RASSF8, MTRR, ANKS3, ARL6IP4,
CCDC159, ZNF639, DEF6, NUDCD1, DHX36, ANAPC10, TMEM250, FCHO1, TRMT1, SBDS, USP14, CXXC1, EIF3A, MXD3, CCM2, SHPRH, SAP25, NPFF, ZNF517, HCFC2, ZBTB38, MTDH, TRIM11, TMEM86B, NAF1,
VEZT, BRAT1, TMUB2, OGFR, ASH1L, STXBP4, DYRK1A, UBE3C, ZFTRAF1, TMF1, MMP24OS, MRPL55, RRP15, SCAF11, ZGLP1, MAP4K3, RFXANK, STRADA, SYTL1, ARL13B, ETF1, KPNA6, SLC12A9, C3orf62, ZNF341,
VPS37A, FCSK, SH3GLB2, RAB3GAP2, CAPN7, ATG4B, KLHL20, TEDC1, PANX1, TRABD, MBD3, RNASEH1, SLAIN2, ARIH1, FAAP20, STK3, UBALD1, CAPN10-DT, DNAJC24, DNAJC21, CDK3, DDX18, TRPM2, MIEN1, PUM1,
GINM1, CCT6A, ZNHIT1, MRPL42, ASB16-AS1, NADSYN1, POLR1F, PAFAH1B3, NMRAL1, MPND, ITGAV, ICE1, RNPEPL1, RAB3GAP1, CUL9, GTF3C5, RNF167, EVL, NME7, RSF1, GTPBP4, OTUD4, NCKAP1, CARMIL2, UBE2D3
